Gene set: PMC6987220-41467 2020 14312 MOESM5 ESM.xlsx-P53 Spheres-4 Names TP53
Species: Homo sapiens
Database: Enrichr library Rummagene transcription factors
Study: PMC6987220
Set type: gene sets mined from supplementary tables of open-access papers
Resource: https://rummagene.com/

Genes (334):
ATAD3C, RRP7A, DCUN1D5, LDHA, MPDU1, MAGOH, EBNA1BP2, AURKA, DDX39A, ZNF22, CHTOP, GNL2, HMGN2, STIP1, LRRC59, TOP2A, DKC1, RABGGTB, MRPL54, KIF22, LHX8, COMMD4, PBK, YARS1, MYL12A,
AIMP2, PIMREG, DLX2, CDC123, SRRT, CKS2, DYNC2I2, PSMA5, CENPV, DNAJB11, HMMR, NOSIP, EIF5, DLGAP5, PSME3, UTP18, TRMT10C, CCNB1, MED8, GLRX3, FKBP4, SMARCB1, YTHDF2, POLR3K, ABCF1,
PMAIP1, SRSF3, UBE2C, SFPQ, AMD1, RRP15, SF3A3, SUGT1, UBE2S, HMGB2, COPS5, TMPO, VPS25, HOXB2, UBE2N, AUP1, CCNA2, RUVBL2, MTX1, PRPF38B, EXOSC3, ASPM, PSMD6, DNTTIP2, HMGB3,
TARBP2, DDX56, TRAPPC3, PSAT1, GAR1, RPL7L1, SRSF1, TOMM40, EMG1, PUF60, ILF2, SPCS2, PPP2CA, KRT10, FARSA, COPS3, SF3B4, GNL3, H2AX, EIF4A3, CPSF6, LRR1, DUSP4, PTTG3P, SAE1,
CDCA8, DBF4, TMEM123, POLR2C, ACIN1, ZNF207, DUS3L, NEK2, HACD3, PPIL1, MYL12B, CENPE, MRPL27, SNCG, DEPDC1, RRM2, FH, BUB3, ARL6IP1, FABP5, NDUFAF4, TYMS, HOXB4, NOL7, EIF2S1,
NUDC, LYAR, RAB8A, MEF2C, PPT1, NAA20, PTTG2, PSMC4, HSPA5, SAFB, ATP6V0B, CENPA, SGO2, RUVBL1, DDX21, CCDC86, CACYBP, HSPA9, TRAP1, RRS1, TUBB4B, CD164, MRPL48, RPF1, PSMD7,
PSMC1, CDK2AP2, TUBB6, AATF, RPF2, NT5C3B, ZNF593, RRP1, MEIS2, KPNA2, NCAPG, EEF1E1, ODC1, MAT2A, TPX2, CDCA3, MRPL15, PSMC6, VDAC3, ATP2B1, NUSAP1, CENPU, MRPL1, VRK1, NASP,
RCC1, DNAJA1, UBA2, MRPL9, PTBP1, RRP7BP, CKS1B, RARS1, GTSE1, DNAJC7, NIP7, TIMM17A, ATAD3A, WDR18, SDF2L1, HNRNPH3, MRPL22, IGF2BP1, CDC20, CHRAC1, DPH2, WDR74, DNAJC9, XBP1, PCOLCE,
TGFBI, ABT1, ARPC5L, SURF2, TUBA1C, SAFB2, RRP9, PPAN-P2RY11, GRWD1, TACC3, CWC15, SRSF2, PA2G4, MRPS18B, BRMS1, SPC25, ANP32E, PHF19, ERI3, SSNA1, PLIN2, HOXB3, PAK1IP1, PRC1, LBR,
GNAI3, HNRNPA0, LIMCH1, MAPRE1, PRPF31, WDR77, UBE2T, HNRNPD, USP14, FABP5P3, BCL2L12, MAD2L1, MKI67, GTPBP4, MCM7, HNRNPR, MCRS1, CNN3, PLK1, RER1, PPAN, UTP11, PABPC4, MRTO4, KIF2C,
EWSR1, LIN28B, TMCO1, LSM10, SF1, SLC25A33, ATAD3B, CHRNA3, GLUL, DIMT1, MZT1, PSMC3, PTTG1, ITGB3BP, TIMM22, GSPT1, IGDCC3, DTYMK, ARHGDIA, GPATCH4, POP7, KNSTRN, KLHDC3, PSMD3, KIF20B,
HMGA2, TAGLN2, EIF3J, MTHFD1, ALG3, WDR46, ELP5, PSRC1, NOP56, CTPS1, PSMD11, GMNN, LTV1, PUM3, SNRNP40, CENPF, EXOSC8, TFB2M, BIRC5, UBE2J2, TIMM10, NUF2, POLR3H, MRPS18C, LMNB1,
H1-0, PNO1, CDK1, TYW3, NOC2L, SRSF7, G3BP1, MRPL3, EIF4E, SMC4, CENPW, SCAMP3, TMEM97, AURKB, CCNB2, FAM32A, PRPF19, UBE2NL, NEFH, RAE1, ADSL, TMX2, NOP16, SYNCRIP, KIFC1,
CIAPIN1, ZWINT, UBE2V2, BRIX1, TLNRD1, MRPL47, TRA2B, TXNL1, HOXB5
